Organism: Homo sapiens
Source: miEAA, NPInter mature

microRNAs (22):
hsa-miR-668-3p, hsa-miR-625-3p, hsa-miR-1244, hsa-miR-1256, hsa-miR-874-3p, hsa-miR-30b-3p, hsa-miR-892c-3p, hsa-miR-3183, hsa-miR-455-3p, hsa-miR-452-3p, hsa-miR-4263, hsa-miR-330-3p, hsa-miR-3166, hsa-miR-409-5p, hsa-miR-212-5p, hsa-miR-140-3p, hsa-miR-326, hsa-miR-1207-3p, hsa-miR-1182, hsa-miR-1249-3p, hsa-miR-107, hsa-miR-103a-2-5p

microRNA set: FADS1
